Module: TBA (M149)
Species: Homo sapiens
Database: Blood transcription modules (Li and others, 2014)

Genes (10):
- CLDN2 (claudin 2)
- CLRN3 (clarin 3)
- GIPC2 (GIPC PDZ domain containing family member 2)
- GREB1 (growth regulating estrogen receptor binding 1)
- HNF4G (hepatocyte nuclear factor 4 gamma)
- RNF186 (ring finger protein 186)
- SIX4 (SIX homeobox 4)
- SLC3A1 (solute carrier family 3 member 1)
- TFAP2C (transcription factor AP-2 gamma)
- USH1C (USH1 protein network component harmonin)
